POFUT2 (Homo sapiens): relations recorded in curated interaction databases

POFUT2 interacts with CNPY3 (BioGRID) [PMID 36966971]; GABARAP (IntAct) [PMID 20562859]; GDI1 (BioGRID) [PMID 35831314]; HSCB (IntAct/BioGRID) [PMID 28380382]; ILK (BioGRID) [PMID 35831314]; LRRC59 (BioGRID) [PMID 34079125]; MAP1LC3A (IntAct) [PMID 20562859]; PRKN (BioGRID) [PMID 35256949]; RIGI (BioGRID) [PMID 32513696]; SEC61B (BioGRID) [PMID 34079125]; TARDBP (BioGRID) [PMID 35831314]; TGOLN2 (BioGRID) [PMID 35696571]; TMEM106B (BioGRID) [PMID 33545068]; TRIM67 (BioGRID) [PMID 36215168]; USP22 (IntAct/BioGRID) [PMID 19615732].